# Tayoun-Maawali syndrome

Organism: Danio rerio
Source: Alliance of Genome Resources disease annotations
Evidence codes: IEA electronic annotation

A syndrome characterized by growth restriction, neurodevelopmental delay, and craniofacial abnormalities that has material basis in homozygous mutation in the FBXO22 gene on chromosome 15q24.

Associated genes (1):
- fbxo22 (F-box protein 22): implicated via orthology, IEA based on FBXO22 (Hsa)

Identifier: DOID:0070826
Synonyms: TYMAS
Parent terms: is a autosomal recessive disease; is a syndrome; is a Neurodevelopmental Disorders; is a Growth Disorders; is a Craniofacial Abnormalities
